PMC3124653__F6
Homo sapiens, Harmonizome dataset PFOCR Pathway Figure Associations 2023

Systems pharmacology assessment of the 5-fluorouracil pathway (Pathway Figure Optical Character Recognition, )

Study: PMC3124653
Link: https://pfocr.wikipathways.org/figures/PMC3124653__F6.html
Set type: pathway

Genes (23):
- DHFR (dihydrofolate reductase)
- DPYD (dihydropyrimidine dehydrogenase)
- DPYS (dihydropyrimidinase)
- DTYMK (deoxythymidylate kinase)
- DUT (deoxyuridine triphosphatase)
- FASLG (Fas ligand)
- FDXR (ferredoxin reductase)
- FPGS (folylpolyglutamate synthase)
- GGH (gamma-glutamyl hydrolase)
- MTHFR (methylenetetrahydrofolate reductase)
- NFKB1 (nuclear factor kappa B subunit 1)
- NME1 (NME/NM23 nucleoside diphosphate kinase 1)
- NME2 (NME/NM23 nucleoside diphosphate kinase 2)
- RRM1 (ribonucleotide reductase catalytic subunit M1)
- RRM2 (ribonucleotide reductase regulatory subunit M2)
- TK1 (thymidine kinase 1)
- TP53 (tumor protein p53)
- TYMS (thymidylate synthetase)
- UCK2 (uridine-cytidine kinase 2)
- UMPS (uridine monophosphate synthetase)
- UNG (uracil DNA glycosylase)
- UPB1 (beta-ureidopropionase 1)
- UPP1 (uridine phosphorylase 1)
